Organism: Homo sapiens
Source: Harmonizome dataset GO Biological Process Annotations
Set type: biological process
Association: gene-biological process associations from curated gene annotations
Measurement: association by literature curation

Genes (21):
ADCYAP1 ALOX12 APOH ARRB2 BAG3 BMP7 EDN1 HAND2 HEY2 HMGCR HMOX1 IGF1 IGF1R ILK LRP6 MYOCD NKX2-5 PDPK1 PTK2B SFRP2 SMAD1

Set: negative regulation of muscle cell apoptotic process
Any process that decreases the rate or frequency of muscle cell apoptotic process, a form of programmed cell death induced by external or internal signals that trigger the activity of proteolytic caspases whose actions dismantle a muscle cell and result in its death. (Gene Ontology, GO_0010656)
Link: http://amigo.geneontology.org/amigo/term/GO:0010656
